Organism: Homo sapiens
Source: DisGeNET, all sources
Class: Disease or Syndrome

Score 0.3 or more (135):
- CLU (clusterin)
- ACP3 (acid phosphatase 3)
- ADCY7 (adenylate cyclase 7)
- ALOX12 (arachidonate 12-lipoxygenase, 12S type)
- AQP9 (aquaporin 9)
- AREG (amphiregulin)
- RERE (arginine-glutamic acid dipeptide repeats)
- BTG1 (BTG anti-proliferation factor 1)
- C8B (complement C8 beta chain)
- CALD1 (caldesmon 1)
- CD8B (CD8 subunit beta)
- CD14 (CD14 molecule)
- CREM (cAMP responsive element modulator)
- CTLA4 (cytotoxic T-lymphocyte associated protein 4)
- DAPK1 (death associated protein kinase 1)
- GADD45A (growth arrest and DNA damage inducible alpha)
- DDIT3 (DNA damage inducible transcript 3)
- HBEGF (heparin binding EGF like growth factor)
- DUSP1 (dual specificity phosphatase 1)
- DUSP2 (dual specificity phosphatase 2)
- DUSP4 (dual specificity phosphatase 4)
- EGF (epidermal growth factor)
- EGR1 (early growth response 1)
- ELF2 (E74 like ETS transcription factor 2)
- CTTN (cortactin)
- ETV6 (ETS variant transcription factor 6)
- FCGR1A (Fc gamma receptor Ia)
- FOS (Fos proto-oncogene, AP-1 transcription factor subunit)
- FOSB (FosB proto-oncogene, AP-1 transcription factor subunit)
- FOSL2 (FOS like 2, AP-1 transcription factor subunit)
- GMPR (guanosine monophosphate reductase)
- GNG11 (G protein subunit gamma 11)
- GP1BB (glycoprotein Ib platelet subunit beta)
- CXCL1 (C-X-C motif chemokine ligand 1)
- H2AC8 (H2A clustered histone 8)
- NRG1 (neuregulin 1)
- HLA-DRB1 (major histocompatibility complex, class II, DR beta 1)
- HSPA6 (heat shock protein family A (Hsp70) member 6)
- IGF1R (insulin like growth factor 1 receptor)
- IL1RN (interleukin 1 receptor antagonist)
- IL6 (interleukin 6)
- CXCR2 (C-X-C motif chemokine receptor 2)
- ITGA2B (integrin subunit alpha 2b)
- ITGB5 (integrin subunit beta 5)
- JUN (Jun proto-oncogene, AP-1 transcription factor subunit)
- KCNJ15 (potassium inwardly rectifying channel subfamily J member 15)
- KRAS (KRas proto-oncogene, GTPase)
- LPP (LIM domain containing preferred translocation partner in lipoma)
- SMAD3 (SMAD family member 3)
- MAP2 (microtubule associated protein 2)
- MIF (macrophage migration inhibitory factor)
- MSN (moesin)
- NR4A2 (nuclear receptor subfamily 4 group A member 2)
- OLR1 (oxidized low density lipoprotein receptor 1)
- OSM (oncostatin M)
- PER1 (period circadian regulator 1)
- PGM5 (phosphoglucomutase 5)
- PLAUR (plasminogen activator, urokinase receptor)
- PLOD2 (procollagen-lysine,2-oxoglutarate 5-dioxygenase 2)
- MAPK1 (mitogen-activated protein kinase 1)
- PROS1 (protein S)
- SLC2A3 (solute carrier family 2 member 3)
- SLC11A1 (solute carrier family 11 member 1)
- STAT3 (signal transducer and activator of transcription 3)
- STIM1 (stromal interaction molecule 1)
- TCF7L2 (transcription factor 7 like 2)
- TFDP1 (transcription factor Dp-1)
- TFPI (tissue factor pathway inhibitor)
- THBS1 (thrombospondin 1)
- TNFAIP6 (TNF alpha induced protein 6)
- TUBB2A (tubulin beta 2A class IIa)
- UBE2E1 (ubiquitin conjugating enzyme E2 E1)
- RNF103 (ring finger protein 103)
- CXCR4 (C-X-C motif chemokine receptor 4)
- NR4A3 (nuclear receptor subfamily 4 group A member 3)
- DYSF (dysferlin)
- H2BC8 (H2B clustered histone 8)
- MAD1L1 (mitotic arrest deficient 1 like 1)
- TNFRSF10C (TNF receptor superfamily member 10c)
- CD83 (CD83 molecule)
- KLF4 (KLF transcription factor 4)
- B4GALT5 (beta-1,4-galactosyltransferase 5)
- PCYT1B (phosphate cytidylyltransferase 1B, choline)
- UBE3C (ubiquitin protein ligase E3C)
- MTSS1 (MTSS I-BAR domain containing 1)
- FCHSD2 (FCH and double SH3 domains 2)
- RHOBTB1 (Rho related BTB domain containing 1)
- PLK2 (polo like kinase 2)
- WASF3 (WASP family member 3)
- FAXDC2 (fatty acid hydroxylase domain containing 2)
- BTG3 (BTG anti-proliferation factor 3)
- PACSIN2 (protein kinase C and casein kinase substrate in neurons 2)
- R3HDM2 (R3H domain containing 2)
- TNIK (TRAF2 and NCK interacting kinase)
- BLTP3B (bridge-like lipid transfer protein family member 3B)
- AVL9 (AVL9 cell migration associated)
- TTLL5 (tubulin tyrosine ligase like 5)
- STAB1 (stabilin 1)
- KAT6B (lysine acetyltransferase 6B)
- MAFF (MAF bZIP transcription factor F)
- TNFAIP8 (TNF alpha induced protein 8)
- SIPA1L1 (signal induced proliferation associated 1 like 1)
- FOXP1 (forkhead box P1)
- ASAP1 (ArfGAP with SH3 domain, ankyrin repeat and PH domain 1)
- MEX3C (mex-3 RNA binding family member C)
- MS4A4A (membrane spanning 4-domains A4A)
- WWOX (WW domain containing oxidoreductase)
- RBM47 (RNA binding motif protein 47)
- FAM20A (FAM20A golgi associated secretory pathway pseudokinase)
- ETNK1 (ethanolamine kinase 1)
- ZFAND3 (zinc finger AN1-type containing 3)
- HERPUD2 (HERPUD family member 2)
- NDEL1 (nudE neurodevelopment protein 1 like 1)
- SH3BGRL2 (SH3 domain binding glutamate rich protein like 2)
- AKAP19 (A-kinase anchoring protein 19)
- MAML2 (mastermind like transcriptional coactivator 2)
- ACRBP (acrosin binding protein)
- AOPEP (aminopeptidase O (putative))
- MIR22HG (MIR22 host gene)
- SLC22A16 (solute carrier family 22 member 16)
- ANKRD9 (ankyrin repeat domain 9)
- BEND2 (BEN domain containing 2)
- LACC1 (laccase domain multifunctional purine nucleosidase 1)
- CMTM2 (CKLF like MARVEL transmembrane domain containing 2)
- SIK1 (salt inducible kinase 1)
- RASGEF1B (RasGEF domain family member 1B)
- CAMSAP1 (calmodulin regulated spectrin associated protein 1)
- ZFC3H1 (zinc finger C3H1-type containing)
- APOBEC3A (apolipoprotein B mRNA editing enzyme catalytic subunit 3A)
- C9orf72 (C9orf72-SMCR8 complex subunit)
- JMJD1C (jumonji domain containing 1C)
- NEAT1 (nuclear paraspeckle assembly transcript 1)
- TREML1 (triggering receptor expressed on myeloid cells like 1)
- LILRA5 (leukocyte immunoglobulin like receptor A5)
- MYZAP (myocardial zonula adherens protein)

Score 0.1 to 0.3 (27):
FAS, ZFP36L1, RUNX1, CCR3, IL2RA, IL2RB, IL6R, LNPEP, LTBR, PTPN2, ATXN2, STAT1, STAT4, TYK2, UBE2L3, HDAC9, TIMMDC1, COG6, ANKRD55, PRR5L, RMI2, LINC01104, PRICKLE2, ZBTB7C, JAZF1,
CARINH, LINC02341

Score below 0.1, mostly text-mined (9):
IL1A, IL1B, ERBB2, HLA-B, MDM2, KMT2A, TAPBP, TP53, UCP1

Disease: Juvenile-Onset Still Disease
UMLS: C0087031
